# gestational trophoblastic neoplasm

Organism: Danio rerio
Source: Alliance of Genome Resources disease annotations
Evidence codes: IEA electronic annotation

A group of diseases arising from pregnancy that are commonly associated with hyperplasia of trophoblasts (TROPHOBLAST) and markedly elevated human CHORIONIC GONADOTROPIN. They include HYDATIDIFORM MOLE, invasive mole (HYDATIDIFORM MOLE, INVASIVE), placental-site trophoblastic tumor (TROPHOBLASTIC TUMOR, PLACENTAL SITE), and CHORIOCARCINOMA. These neoplasms have varying propensities for invasion and spread.

Associated genes (14):
- cga (glycoprotein hormones, alpha polypeptide): marker via orthology, IEA based on CGA (Hsa)
- eftud2 (elongation factor Tu GTP binding domain containing 2): marker via orthology, IEA based on EFTUD2 (Hsa)
- mlh1 (mutL homolog 1, colon cancer, nonpolyposis type 2 (E. coli)): implicated via orthology, IEA based on MLH1 (Hsa)
- mmp2 (matrix metallopeptidase 2): marker via orthology, IEA based on MMP2 (Hsa)
- msh2 (mutS homolog 2 (E. coli)): marker via orthology, IEA based on MSH2 (Hsa)
- nlrc11 (NLR family, CARD domain containing 11): implicated via orthology, IEA based on NLRP7 (Hsa)
- nlrc8 (NLR family CARD domain containing 8): implicated via orthology, IEA based on NLRP7 (Hsa)
- nlrc9 (NLR family CARD domain containing 9): implicated via orthology, IEA based on NLRP7 (Hsa)
- pdgfrb (platelet-derived growth factor receptor, beta polypeptide): marker via orthology, IEA based on PDGFRB (Hsa)
- si:ch211-181d7.1 (si:ch211-181d7.1): implicated via orthology, IEA based on NLRP7 (Hsa)
- si:ch211-181d7.2 (si:ch211-181d7.2): implicated via orthology, IEA based on NLRP7 (Hsa)
- si:ch211-196h16.5 (si:ch211-196h16.5): implicated via orthology, IEA based on NLRP7 (Hsa)
- si:dkey-121n8.7 (si:dkey-121n8.7): implicated via orthology, IEA based on NLRP7 (Hsa)
- top6bl (TOP6B like initiator of meiotic double strand breaks): implicated via orthology, IEA based on TOP6BL (Hsa)

Identifier: DOID:3590
Synonyms: gestational trophoblastic disease; gestational trophoblastic diseases; gestational trophoblastic neoplasia; gestational trophoblastic neoplasms
Parent terms: is a endometrial cancer; is a trophoblastic neoplasm
